GO term: histone acetyltransferase complex
Species: Candida dubliniensis CD36
Database: Gene Ontology annotations
Description: A protein complex that possesses histone acetyltransferase activity.
Identifier: GO:0000123
Synonyms: histone acetylase complex
Parent terms: is a protein acetyltransferase complex; part of chromatin
Child terms with annotated genes: SAGA-type complex (2); H4 histone acetyltransferase complex (2)
Aspect: cellular component
Evidence codes: IEA electronic annotation

Genes annotated directly (1):
- EAF6 (Eaf6p): part of, IEA

Further genes annotated to more specific terms (4):
- ARP4 (Arp4p)
- CD36_83080 (uncharacterized protein)
- CD36_86790 (uncharacterized protein)
- EAF7 (Eaf7p)
